Organism: Drosophila melanogaster
Source: Gene Ontology annotations
Aspect: biological process
Further genes annotated only to more specific terms: 383
Evidence codes: IBA biological aspect of ancestor; IEA electronic annotation; IMP mutant phenotype

Genes annotated directly (13):
- Cdc42 (Cell division cycle 42): involved in, IMP PMID:26234154
- sn (singed): involved in, IMP PMID:16928862
- Hem (HEM-protein): involved in, IBA
- CG33111 (uncharacterized protein): involved in, IBA
- Appl (beta amyloid protein precursor-like): involved in, IMP PMID:16052209
- Fmr1 (Fragile X messenger ribonucleoprotein 1): involved in, IMP PMID:18354025
- Mbs (Myosin binding subunit): involved in, IMP PMID:26234154; IBA
- Rac1 (Rac1): involved in, IMP PMID:26234154
- Dscam2 (Down syndrome cell adhesion molecule 2): involved in, IMP PMID:17554308; IEA
- Rho1 (Rho1): involved in, IMP PMID:26234154
- bsk (basket): involved in, IMP PMID:20035736
- Pura (Puratrophin-1-like): involved in, IMP PMID:26234154
- Mob4 (MOB kinase activator 4): involved in, IMP PMID:20392941

Genes annotated directly: involved in, IEA (8):
tutl, CG15312, Fas2, Dscam3, robo3, Dscam4, plum, Dscam1

GO term: neuron projection morphogenesis
The process in which the anatomical structures of a neuron projection are generated and organized. A neuron projection is any process extending from a neural cell, such as axons or dendrites.
Identifier: GO:0048812
Parent terms: is a plasma membrane bounded cell projection morphogenesis; part of neuron projection development
Child terms with annotated genes: axonogenesis (307); dendrite morphogenesis (132); dendritic spine morphogenesis (5); rhabdomere morphogenesis (5); neuron projection guidance (257); neuron projection arborization (5); neuron projection extension (34)
